GO term: ATP-dependent peptidase activity
Species: Gallus gallus
Database: Gene Ontology annotations
Description: Catalysis of the hydrolysis of peptide bonds, driven by ATP hydrolysis.
Identifier: GO:0004176
Parent terms: is a peptidase activity; is a ATP-dependent activity
Aspect: molecular function
Evidence codes: IBA biological aspect of ancestor; IEA electronic annotation

Genes annotated directly (2):
- LONP1 (lon peptidase 1, mitochondrial): enables, IEA; IBA
- CLPX (caseinolytic mitochondrial matrix peptidase chaperone subunit): contributes to, IEA

Genes annotated directly: enables, IEA (4):
LONP2 AFG3L2 SPG7 YME1L1
